Organism: Macaca mulatta
Source: Gene Ontology annotations
Aspect: biological process
Evidence codes: IEA electronic annotation

Genes annotated directly: involved in, IEA (8):
NANS, CHST12, CHST9, CHST8, CHST13, CHST11, CHST14, CHST10

Further genes annotated to more specific terms (70):
- A0A5F7ZJX0
- A0A5F8A479
- A0A5F8ATV9
- ACADM (acyl-CoA dehydrogenase medium chain)
- AGL (amylo-alpha-1, 6-glucosidase, 4-alpha-glucanotransferase)
- AKR1B1 (aldo-keto reductase family 1 member B)
- ALDOA (aldolase, fructose-bisphosphate A)
- ALDOB (aldolase, fructose-bisphosphate B)
- ALDOC (aldolase, fructose-bisphosphate C)
- B3GALNT1 (beta-1,3-N-acetylgalactosaminyltransferase 1)
- B3GALT1 (beta-1,3-galactosyltransferase 1)
- B4GALT1 (beta-1,4-galactosyltransferase 1)
- CHST15
- CRTC2 (CREB regulated transcription coactivator 2)
- CRY1 (cryptochrome circadian regulator 1)
- ENO1 (enolase 1)
- ENO2 (enolase 2)
- ENO3 (enolase 3)
- EPM2A (EPM2A glucan phosphatase, laforin)
- EXT1 (exostosin glycosyltransferase 1)
- EXT2 (exostosin glycosyltransferase 2)
- FBP1 (fructose-bisphosphatase 1)
- FBP2 (fructose-bisphosphatase 2)
- FUT1 (fucosyltransferase 1)
- FUT7 (fucosyltransferase 7)
- FUT9 (fucosyltransferase 9)
- G6PC1 (glucose-6-phosphatase catalytic subunit 1)
- G6PC2 (glucose-6-phosphatase catalytic subunit 2)
- G6PC3 (glucose-6-phosphatase catalytic subunit 3)
- G6PD (glucose-6-phosphate dehydrogenase)
- GAPDH (glyceraldehyde-3-phosphate dehydrogenase)
- GBE1 (1,4-alpha-glucan branching enzyme 1)
- GOT1 (glutamic-oxaloacetic transaminase 1)
- GPI (glucose-6-phosphate isomerase)
- GYG1 (glycogenin 1)
- GYG2 (glycogenin 2)
- GYS1 (glycogen synthase 1)
- GYS2 (glycogen synthase 2)
- HAS1 (hyaluronan synthase 1)
- HAS2 (hyaluronan synthase 2)
- HAS3 (hyaluronan synthase 3)
- LALBA (lactalbumin alpha)
- LOC694593 (enolase 1-like)
- LOC704249 (phosphoglycerate kinase 1 pseudogene)
- MDH2 (malate dehydrogenase 2)
- MGAT2 (alpha-1,6-mannosyl-glycoprotein 2-beta-N-acetylglucosaminyltransferase)
- MPDU1 (mannose-P-dolichol utilization defect 1)
- NHLRC1 (NHL repeat containing E3 ubiquitin protein ligase 1)
- NR1D1 (nuclear receptor subfamily 1 group D member 1)
- PC (pyruvate carboxylase)
- PCK1 (phosphoenolpyruvate carboxykinase 1)
- PCK2 (phosphoenolpyruvate carboxykinase 2, mitochondrial)
- pgi
- PGK1 (phosphoglycerate kinase 1)
- PGK2 (phosphoglycerate kinase 2)
- PGM2 (phosphoglucomutase 2)
- PGP (phosphoglycolate phosphatase)
- PPARGC1A (PPARG coactivator 1 alpha)
- PPP1R3C (protein phosphatase 1 regulatory subunit 3C)
- RBP4 (retinol binding protein 4)
- RGN (regucalcin)
- SLC25A11 (solute carrier family 25 member 11)
- SLC25A13 (solute carrier family 25 member 13)
- SLC37A4 (solute carrier family 37 member 4)
- SORD (sorbitol dehydrogenase)
- ST3GAL2 (ST3 beta-galactoside alpha-2,3-sialyltransferase 2)
- ST3GAL4 (ST3 beta-galactoside alpha-2,3-sialyltransferase 4)
- ST6GALNAC1 (ST6 N-acetylgalactosaminide alpha-2,6-sialyltransferase 1)
- TPI1 (triosephosphate isomerase 1)
- UGP2 (UDP-glucose pyrophosphorylase 2)

GO term: carbohydrate biosynthetic process
The chemical reactions and pathways resulting in the formation of carbohydrates, any of a group of organic compounds based of the general formula Cx(H2O)y.
Identifier: GO:0016051
Synonyms: anabolic carbohydrate metabolic process; anabolic carbohydrate metabolism; carbohydrate anabolism; carbohydrate biosynthesis; carbohydrate formation; carbohydrate synthesis
Parent terms: is a carbohydrate metabolic process; is a biosynthetic process
Child terms with annotated genes: polysaccharide biosynthetic process (19); oligosaccharide biosynthetic process (13); alditol biosynthetic process (3); monosaccharide biosynthetic process (38)
